WDR35 (Homo sapiens): relations recorded in MSigDB transcription factor motif sets

WDR35 has its expression controlled by ELK1; LEF1; NRF1.